Organism: Homo sapiens
Source: Rat Genome Database disease ontology annotations
Evidence codes: IAGP association of genotype and phenotype

Genes annotated directly (1):
- KDR (kinase insert domain receptor): treatment, IAGP PMID:20630084

Disease: Hand-Foot Syndrome
Chemotherapy-induced dermal side effects that are associated with the use of various CYTOSTATIC AGENTS. Symptoms range from mild ERYTHEMA and/or PARESTHESIA to severe ulcerative dermatitis with debilitating pain involving typically palmoplantar and intertriginous areas. These cutaneous manifestations are sometimes accompanied by nail anomalies.
Identifier: DOID:9005708
Synonyms: Chemotherapy Induced Acral Erythema; Chemotherapy-Induced Acral Erythemas; Chemotherapy Induced Palmoplantar Erythrodysesthesia; Chemotherapy-Induced Palmoplantar Erythrodysesthesias; Hand-Foot Syndromes
Parent terms: is a syndrome; is a Drug Eruptions
